PMC3231999__F1
Homo sapiens, Harmonizome dataset PFOCR Pathway Figure Associations 2023

Immune evasion strategies of Porphyromonas gingivalis (Pathway Figure Optical Character Recognition, )

Study: PMC3231999
Link: https://pfocr.wikipathways.org/figures/PMC3231999__F1.html
Set type: pathway

Genes (7):
C5, CXCR4, GSK3B, IRF1, RAC1, TLR1, TLR2
